GPR160 (Homo sapiens): relations recorded in curated interaction databases

GPR160 interacts with FUT7 (BioGRID) [PMID 33961781]; HNF4A (BIND) [PMID 14988562]; LMO3 (IntAct) [PMID 32814053]; PRKCA (IntAct) [PMID 32814053]; RNPEP (BioGRID) [PMID 33961781]; SETDB1 (IntAct) [PMID 32814053]; YWHAG (IntAct) [PMID 32814053].